ABalppppppap
Caenorhabditis elegans, WormBase anatomy annotations

embryonic cell

Identifier: WBbt:0005952
Parent terms: is a apoptotic cell; is a embryonic cell

Genes expressed here (3):
- elt-6 (Transcription factor elt-6): WBPaper00004833
- egl-18 (Putative transcription factor egl-18): WBPaper00004833
- hcp-3 (Histone H3-like centromeric protein hcp-3): uncertain, WBPaper00005281
